Gene list: PMC10247733-41408 2023 863 MOESM2 ESM.pdf-345-NHLH2 NHLH2
Species: Homo sapiens
Database: Enrichr library Rummagene transcription factors
Study: PMC10247733
Set type: gene sets mined from supplementary tables of open-access papers
Resource: https://rummagene.com/

Genes (41):
NIP7 NID1 NHS NIPAL2 NKG7 NIPSNAP3A NHLRC4 NKAIN1 NIM1K NIN NKAIN2 NINL NKD1 NINJ1 NID2 NHSL1 NHLRC1 NIT1 NIT2 NKAIN4 NKD2 NKAP NHP2 NIPA2 NIPSNAP3B
NINJ2 SNU13 NHLRC2 NIPBL NIPSNAP1 NIPAL1 NICN1 NIPAL3 NISCH NKAIN3 NHSL2 NIPA1 NIPAL4 NIF3L1 NKAPL NHLRC3
